Organism: Sus scrofa
Source: Gene Ontology annotations
Aspect: biological process
Evidence codes: IEA electronic annotation

Genes annotated directly (1):
- ZBTB16 (zinc finger and BTB domain containing 16): involved in, IEA

GO term: positive regulation of NK T cell differentiation
Any process that activates or increases the frequency, rate or extent of natural killer T cell differentiation.
Identifier: GO:0051138
Synonyms: positive regulation of natural killer T cell differentiation; positive regulation of natural T cell differentiation; positive regulation of NK T lymphocyte differentiation; positive regulation of NK T-cell differentiation; positive regulation of NK T-lymphocyte differentiation; positive regulation of NKT cell differentiation
Parent terms: is a positive regulation of alpha-beta T cell differentiation; is a regulation of NK T cell differentiation
Regulates: positively regulates NK T cell differentiation
